# regulation of inclusion body assembly

Organism: Bos taurus
Source: Gene Ontology annotations
Aspect: biological process
Evidence codes: IBA biological aspect of ancestor; IEA electronic annotation

Any process that modulates the rate, frequency, or extent of inclusion body assembly. Inclusion body assembly is the aggregation, arrangement and bonding together of a set of components to form an inclusion body.

Genes annotated directly (1):
- BAG5 (BAG cochaperone 5): involved in, IBA; IEA

Further genes annotated to more specific terms (7):
DNAJA4, DNAJB1, DNAJB8, DYRK1A, IFNB1, SACS, SORL1

Identifier: GO:0090083
Parent terms: is a regulation of cellular component biogenesis; is a regulation of cellular component organization
Regulates: regulates inclusion body assembly
Child terms with annotated genes: negative regulation of inclusion body assembly (6); regulation of Lewy body formation (1); regulation of neurofibrillary tangle assembly (2)
